# AT-7519

Organism: Homo sapiens
Source: Probes & Drugs

Targets (60):
- MAK (male germ cell associated kinase): biochemical pActivity 7.01
- CCNH (cyclin H): biochemical pActivity 5.62; cellular pActivity 5.58
- CDK14 (cyclin dependent kinase 14): biochemical pActivity 7.8
- DMPK (DM1 protein kinase): biochemical pActivity 5.96
- CDK20 (cyclin dependent kinase 20): inhibitor; drug target
- CLK2 (CDC like kinase 2): biochemical pActivity 5.77
- DCLK3 (doublecortin like kinase 3): biochemical pActivity 5.96
- CCNB3 (cyclin B3): biochemical pActivity 6.72
- CDK3 (cyclin dependent kinase 3): biochemical pActivity 6.44; cellular pActivity 6.44
- DCLK2 (doublecortin like kinase 2): biochemical pActivity 5.58
- CDK9 (cyclin dependent kinase 9): inhibitor; biochemical pActivity 8.0
- DYRK1B (dual specificity tyrosine phosphorylation regulated kinase 1B): biochemical pActivity 6.54
- CDK10 (cyclin dependent kinase 10): inhibitor; drug target
- CDK19 (cyclin dependent kinase 19): biochemical pActivity 5.48
- CDK17 (cyclin dependent kinase 17): biochemical pActivity 8.59
- CDK18 (cyclin dependent kinase 18): biochemical pActivity 7.85
- CDK15 (cyclin dependent kinase 15): biochemical pActivity 7.21
- CCNB2 (cyclin B2): biochemical pActivity 6.72
- CCNY (cyclin Y): biochemical pActivity 7.7
- CCNT1 (cyclin T1): biochemical pActivity 8.3; cellular pActivity 8.0
- CDK7 (cyclin dependent kinase 7): biochemical pActivity 6.97
- CDK13 (cyclin dependent kinase 13): biochemical pActivity 7.59
- CLK1 (CDC like kinase 1): biochemical pActivity 5.68
- CDK2 (cyclin dependent kinase 2): inhibitor; biochemical pActivity 7.42
- CCNA1 (cyclin A1): biochemical pActivity 7.33
- CDK12 (cyclin dependent kinase 12): biochemical pActivity 6.6
- CAMKK2 (calcium/calmodulin dependent protein kinase kinase 2): biochemical pActivity 5.62
- CCND1 (cyclin D1): biochemical pActivity 7.0; cellular pActivity 7.17
- CDK6 (cyclin dependent kinase 6): inhibitor; biochemical pActivity 6.77
- GSK3B (glycogen synthase kinase 3 beta): biochemical pActivity 7.14
- CCNB1 (cyclin B1): biochemical pActivity 6.72; cellular pActivity 6.7
- MNAT1 (MNAT1 component of CDK activating kinase): biochemical pActivity 5.62; cellular pActivity 5.58
- CDK1 (cyclin dependent kinase 1): inhibitor; biochemical pActivity 6.68
- CDK11B (cyclin dependent kinase 11B): biochemical pActivity 8.08
- TAOK3 (TAO kinase 3): biochemical pActivity 6.22
- CDK8 (cyclin dependent kinase 8): inhibitor; drug target
- CDK16 (cyclin dependent kinase 16): biochemical pActivity 8.53
- TAOK1 (TAO kinase 1): biochemical pActivity 6.46
- CCNA2 (cyclin A2): biochemical pActivity 7.33
- CDK5R1 (cyclin dependent kinase 5 regulatory subunit 1): biochemical pActivity 7.82; cellular pActivity 7.75
- CASK (calcium/calmodulin dependent serine protein kinase): biochemical pActivity 7.62
- SLK (STE20 like kinase): biochemical pActivity 5.23
- DYRK2 (dual specificity tyrosine phosphorylation regulated kinase 2): biochemical pActivity 5.27
- MAPK15 (mitogen-activated protein kinase 15): biochemical pActivity 6.92
- CILK1 (ciliogenesis associated kinase 1): biochemical pActivity 8.08
- TLK1 (tousled like kinase 1): biochemical pActivity 5.62
- REP: biochemical pActivity 4.6
- CCNE1 (cyclin E1): biochemical pActivity 6.44; cellular pActivity 6.44
- CDK11A (cyclin dependent kinase 11A): biochemical pActivity 8.28
- GSK3A (glycogen synthase kinase 3 alpha): biochemical pActivity 7.56
- CCND3 (cyclin D3): biochemical pActivity 6.77
- DYRK1A (dual specificity tyrosine phosphorylation regulated kinase 1A): biochemical pActivity 6.44
- MAPK7 (mitogen-activated protein kinase 7): biochemical pActivity 6.99
- CLK4 (CDC like kinase 4): biochemical pActivity 5.16
- TAOK2 (TAO kinase 2): biochemical pActivity 6.72
- CDK5 (cyclin dependent kinase 5): inhibitor; biochemical pActivity 7.89
- CDKL5 (cyclin dependent kinase like 5): biochemical pActivity 8.59
- CLK3 (CDC like kinase 3): biochemical pActivity 7.18
- CDK4 (cyclin dependent kinase 4): inhibitor; biochemical pActivity 7.0
- CDKL2 (cyclin dependent kinase like 2): biochemical pActivity 6.0
